Organism: Homo sapiens
Source: Harmonizome dataset PFOCR Pathway Figure Associations 2023
Set type: pathway

Genes (25):
ATF2 BDNF CD14 CDC25B CRK DAXX ECSIT EGF FLNA GCK GRB2 JUND MAX MOS MPI NGF NLK NTF3 PRKACB PRKCA SRF TAB2 TAOK2 TNF TRAF2

Gene set: PMC2924916__F2
P-values for testing association of the genes within the MAPK signaling pathway with RA in WTCCC studies (Pathway Figure Optical Character Recognition, )
Study: PMC2924916
Link: https://pfocr.wikipathways.org/figures/PMC2924916__F2.html
